Organism: Homo sapiens
Source: Rat Genome Database disease ontology annotations
Evidence codes: IAGP association of genotype and phenotype

Genes annotated directly (1):
- MCM2 (minichromosome maintenance complex component 2): IAGP from OMIM; IAGP from ClinVar PMID:25741868; IAGP from ClinVar PMID:28492532

Disease: autosomal dominant nonsyndromic deafness 70
An autosomal dominant nonsyndromic deafness that has material basis in mutation in the MCM2 gene on chromosome 3q21.
Identifier: DOID:0110592
Synonyms: autosomal dominant deafness 70; AUTOSOMAL DOMINANT NONSYNDROMIC HEARING LOSS 70; DEAFNESS, AUTOSOMAL DOMINANT 70; DFNA70; MCM2-related condition
Parent terms: is a autosomal dominant nonsyndromic deafness
